Organism: Homo sapiens
Source: miEAA, miRWalk GO mature

microRNAs (29):
- hsa-let-7a-5p
- hsa-let-7b-5p
- hsa-let-7c-5p
- hsa-let-7e-5p
- hsa-miR-1-3p
- hsa-miR-10a-5p
- hsa-miR-122-5p
- hsa-miR-124-3p
- hsa-miR-1260b
- hsa-miR-1296-5p
- hsa-miR-16-5p
- hsa-miR-222-3p
- hsa-miR-24-3p
- hsa-miR-30a-5p
- hsa-miR-30c-5p
- hsa-miR-320a-3p
- hsa-miR-324-5p
- hsa-miR-331-3p
- hsa-miR-34a-5p
- hsa-miR-484
- hsa-miR-598-3p
- hsa-miR-615-3p
- hsa-miR-652-3p
- hsa-miR-7-5p
- hsa-miR-760
- hsa-miR-877-3p
- hsa-miR-92a-3p
- hsa-miR-935
- hsa-miR-941

microRNA set: GO0042797 trna transcription from rna polymerase iii promoter
